Disease: infantile liver failure syndrome 1
Species: Saccharomyces cerevisiae S288C
Database: Alliance of Genome Resources disease annotations
Description: An infantile liver failure syndrome that has material basis in homozygous mutation in the LARS gene (LARS1) on chromosome 5q32.
Identifier: DOID:0080717
Synonyms: acute infantile liver failure-multisystemic involvement syndrome; ILFS1; LARS1-RELATED CONDITION
Parent terms: is a autosomal recessive disease; is a infantile liver failure syndrome
Evidence codes: IEA electronic annotation

Associated genes (1):
- CDC60 (leucine--tRNA ligase CDC60): implicated via orthology, IEA based on LARS1 (Hsa)
